Organism: Homo sapiens
Source: ChIP-Atlas target genes
Method: ChIP-seq peaks within 1 kb of the transcription start site, averaged over public experiments; at most 1,000 genes are listed

Genes ranked by mean peak score (1000):
XPNPEP3, ST13, PAK1IP1, C6orf52, COMMD1, CCT4, DNAJC11, ZCCHC3, DPH2, NDUFA10, HNMT, CLASP1, MTAP, EIF2S3, FBXO33, CLIC1, RABL3, GTF2E1, MTIF2, MLXIP, YAP1, TMEM41A, ZDHHC5, EVA1A, DBNDD2,
ADI1, SLC1A5, UBXN2A, RPN1, E2F2, ACSM1, AP3M2, ABCB6, POLR3A, DCAF10, METTL3, SOCS5, STXBP4, COX11, RPS29, TCFL5, USP47, ZBTB22, SPATS2L, RPL41, GAPVD1, SF3B3, COG4, SMC5, SPDL1,
GORAB, IER3, CCDC97, AJUBA, SUPT3H, OSGEPL1, PVR, TXNDC11, TP53BP1, ZBTB40, LGALSL, DTNBP1, RWDD2B, HAPSTR1, LIMS1, CCSER2, GMCL1, TMEM260, TRMT1, NACC1, RPS15A, GSTM4, SEPTIN9, CLN3, HES1,
KAT6A, NLGN1, SIRT4, RIOX2, RPL29, TRIM26, TLCD1, PRXL2A, GLT8D1, MED18, FKTN, MOGAT3, ZNF572, PATL1, PSMA5, LTB4R, NABP1, GPHRA, RTBDN, SPEF1, RAB2A, LDAH, FIBP, WASHC1, PRPF40B,
RCC1, SDR39U1, HLF, SPAG9, RMI2, ARFGAP3, RHEX, PAGR1, INSR, KIZ, TOMM40L, RD3L, FAM222B, GTF2A1, JMJD1C, MCUB, SLC2A9, GOT2, DCBLD2, EHMT2, C2, FZD5, SERPINB6, TINF2, ABCG8,
ABCG5, PSME1, PDCD11, ATP5MK, SLC37A4, RAB3GAP1, AGFG2, MARCHF7, CHMP4A, OSMR, GPCPD1, SPATA2, SLC38A7, KCTD13, IQGAP2, YME1L1, SCNN1G, NRL, TMCO4, SRSF11, SEC23B, NTMT1, ARHGEF10L, NPAS2, EIPR1,
PLPP3, ADAM22, BORCS7, GTF3C3, MANBAL, KIFC3, SETD6, SAA4, ORM1, DECR2, SLC25A10, ALDH4A1, ANKRD39, CBR4, NUMA1, SLC25A17, VPS33B, UGT2B10, PTPN2, POLQ, RALA, PRRC2A, TOPORS, TIPE2, TZMP1,
SLC25A30, SPATA12, SGMS2, SAMD1, IGF2BP1, ETAA1, MAPK8IP3, LUC7L2, FMC1-LUC7L2, FMC1, LAPTM4B, PRAMEF2, MTREX, DHX29, SPTLC1, EXOSC3, VIL1, RFWD3, HSPG2, GRAMD1C, RNF149, ECH1, TRAK2, POLI, DLX6,
ZNF443, TTR, MATR3, SMG8, KIF1B, TPST1, ITPRIPL2, C16orf95, UGP2, LIPA, ZMYM6, PYGL, NMI, ARMH2, CREB5, SUV39H2, MFAP3L, KLHL7, CLPB, HSPA4L, PELATON, SOX6, TK1, NBN, DAGLB,
NAB1, EHHADH, AARS1, WDR43, TJAP1, DPY19L3, H4C3, CEP20, ANXA11, TMEM69, ZNF397, MRNIP, SP140L, EFR3B, MIB2, FAM171A2, CCDC183, PALM2AKAP2, HNRNPUL1, RMND5B, ACBD4, LATS2, RAB10, BCL11A, SLU7,
NQO2, NPIPA8, OR2F1, NMB, USP45, JAG1, FCSK, CATIP, ZNF517, COMMD5, TEP1, ZC3H6, NEK2, KIF6, CNOT1, ADAR, VSX1, RGPD8, RGPD5, EIF2AK3, CXXC5, CPPED1, CCL16, POLD2, FOSL2,
ALG10, TEX19, TATDN3, NSL1, CEP250, PRR12, DDX21, RNF20, IGF1R, SRI, AKR1A1, CPLX2, MYO18A, TCF7L2, PGS1, IL18R1, GM2A, LMO7, IMP4, CAPS2, TMEM200A, BCAR3, TGOLN2, EXOC6, P4HB,
CEP295, PLCXD1, SLC23A2, TIMMDC1, ZNF461, SDCBP2, LRTOMT, PROCA1, GADD45GIP1, CTSD, UIMC1, ENDOG, CPSF2, ABCB8, RGPD6, HEBP2, RUVBL1, RCAN1, EEFSEC, ACTR2, ARID5A, GRSF1, SLC37A3, SS18L2, NCAPH,
GTF2H5, YKT6, TMEM220, ITPA, ASPSCR1, ID2, CARM1, MAPRE1, TRIM47, SFT2D2, IKZF2, SETX, ZZEF1, SERPIND1, CYB5D2, SKA2, RIPOR1, NR3C2, SGSH, ODC1, SP1, KTN1, NDE1, C6orf62, PPIB,
FOXD4L1, STARD3NL, PDCL3, TSKU, MAPK1IP1L, ADAMTS13, SAP30, ASGR1, SPRY1, IL1R1, TMBIM6, MXI1, ECT2, PSMB5, ORC2, RCC2, MAN2B2, CASKIN2, AXDND1, ATAT1, BRIP1, RNF10, POFUT1, PLAGL2, IFT74,
ZNF3, AMZ2, THUMPD1, GPR19, ZBTB20, OXA1L, ZNF473, NAGPA, H4C4, IRAK2, TMBIM1, GCN1, SPOCK2, IFT43, HERPUD1, XRN2, SCN1A, FOXP1, SPRY4, TMEM45A, MAD2L1, B4GAT1, OSBPL11, CEACAM20, CCDC69,
ATXN2, PTP4A1, GPR83, CES3, CYB5B, SLC22A10, DDX52, NCOA1, CHKA, GALNT11, RIPOR2, TOX2, MINPP1, CD68, FOXD4, MIA3, SLC7A9, MNT, FER, HACD1, UTRN, GTF3A, UGT2B4, NDUFB2, MAP4K3,
HNRNPF, EIF4B, CARD8, SLC29A1, RBPJ, ICAM2, SMC3, BCL6, AGPS, CASP8, CIROZ, MTRR, FASTKD3, KIAA1217, ELP6, BRPF3, PLEKHF1, STX16, EXOSC5, AASDH, ZNF543, AXL, RPAP1, PLXDC2, LOC100129484,
ZNF487, WFDC3, RABGEF1, DNTTIP1, SHC1, CKS1B, BCAS1, WDR74, HLA-F, SPPL2A, NR2F1, NDUFB1, ZBTB35, CASS4, TMPRSS9, SNAPC1, RCAN3, CLPTM1, THOC6, NFKBID, HCFC1R1, ERICH6, ZSWIM7, ZNF22, PAFAH1B1,
ZNF341, BBS9, TGIF1, ADSL, CIMAP1D, NOD2, UBE2V1, KPNA6, AKAP1, UTP20, TUT1, TSHZ2, PRIM1, SLC35E2A, SMARCC2, DDI2, CLASP2, SPECC1, MIPOL1, EXD1, ABCC11, FAU, SPTLC3, CMTR2, SLC22A12,
MAP2K4, ZNF438, CFAP36, DIS3L2, CDC5L, ALLC, NIT2, KCNJ11, EIF4E, TUSC2, EXD2, IFIT5, GEMIN5, ETFA, RFESD, BBS2, RRP36, GTF2IRD2B, FH, ARNT, ZZZ3, LRRN4, RGPD1, TOMM6, LPCAT2,
MAPK14, TIE1, SUZ12, RPL26L1, IDH3A, NUS1, LIN54, OR5D13, SKAP2, EPB41L5, VAPB, MYL11, IFT140, CRAMP1, ST3GAL6, NFX1, NCOA6, PRAMEF4, HNRNPC, ARMH3, ACSL1, RP9, RESP18, NFXL1, CBFB,
TSHB, DDB2, TMEM222, POPDC3, TMEM18, ZC3H10, GOLGA7B, DHX9, GLRA1, CCDC167, EMC9, CNOT6, CDKL1, NAA20, SIKE1, NLE1, GRWD1, ATG4C, SCP2D1, PHB2, HOMEZ, PTGES2, NFIB, ENKUR, MED23,
DHRS3, ATP13A2, EBPL, APH1B, ARPC5, AOPEP, XRCC3, MYNN, DNAJA3, TPD52L2, TWF2, NR1H3, EPHX1, RAPGEF4, DUSP3, CFAP97D1, LY6G5C, ACVR1C, ANXA4, ACBD7, AAK1, PTGDR2, FUCA2, CACNG8, RPSA,
COL19A1, ZNF207, ALG9, TNRC6A, RDH5, CAMKK2, SARAF, ZNF165, WDR75, TSACC, LTO1, CYTH2, CCT3, DNAJC4, PPP1R35, CDC73, RAD51B, NDUFC2-KCTD14, NDUFC2, ERAP2, OXR1, MITD1, ARL4D, ACTC1, NEURL3,
CEP164, RND3, ANKDD1B, OBI1, POLR3D, KCNB1, BIRC5, NUP50, ZNF217, OR1D5, MIA2, JAK1, PSMA3, RPL19, SLC2A2, WDR70, PKMYT1, MED31, C17orf100, MACROD2, C9orf40, RIN2, GTF2H4, SCN2A, CNKSR3,
NOVA1, BPNT1, ZFP91, PCBD2, ZNF638, MKS1, ZHX1, PGRMC2, TMEM14C, EPM2A, ZNF554, RPLP2, NR2F2, ZNF668, ZNF646, HMBS, GDF5, VPS52, MACIR, DIMT1, CCNB2, E2F5, ANKRD29, RPL11, MINDY4,
SERPINB12, PLCL2, CHMP6, TGFBRAP1, MED21, ARCN1, TXNL4B, MICA, SLC16A11, PPIAL4F, PPIAL4E, PPIAL4D, TMCO6, LASP1, CSRNP1, TAF5, STX18, RBMXL1, LMTK2, KYAT3, RPLP0, GRIPAP1, PMM1, POMK, DHPS,
MBOAT4, ACVR1B, H2BC14, H2AC14, CYB5R1, ZNF777, ZHX3, ORM2, SPSB2, NELFCD, FLYWCH2, BICRA, SCARB1, E2F8, E2F6, CDC14B, HAUS5, PPOX, DHRS7B, GALNT1, DHTKD1, SEC61B, HLCS, SLC35D2, SCPEP1,
RCCD1, CORO1B, RPS18, PNPLA1, CDKL3, WWP2, IQGAP1, RNASE10, FAM219A, DNAI1, CCDC138, C14orf93, GSTZ1, ZNF28, NEK8, UBA7, RCBTB2, GPI, VKORC1, RPP40, SLX4IP, PRR13, GAS1, GREB1, WT1,
SLC20A2, MSL2, ZBTB38, STATH, PCYOX1, CCDC174, SPG11, PJVK, SLC17A5, ENSA, CYP11B2, CRLS1, ERCC2, ROCK2, ENGASE, SEMA4F, SEC24B, TRMT10C, FUT1, OSCP1, UBTF, SPEM3, MASP2, MARCHF8, AMN,
FANCL, APTX, S100P, ZNF525, XYLB, TNFSF15, SPRYD3, NCOA3, ITPRIP, PAPPA, DENND1A, DDX10, SMYD1, FKBP11, XIRP2, SYN3, ENTPD8, AP2M1, ZNF329, EFEMP1, DEF8, CCNB3, ABRAXAS2, SOX4, PRKCQ,
SDHAF3, COMMD9, RPL22L1, KRT33A, GANAB, FARS2, RRAS, APOA4, CHD2, TNFRSF4, AADACL4, TMEM184A, TMEM150A, HYAL4, SH3BP4, EIF3C, SLC3A2, NCK1, ZYX, TMEM169, PECR, NPDC1, NOL3, MPND, PPP2R5D,
ZNF432, FBXO22, AKR1C4, ACYP2, NR2C2AP, CREG1, TFAP4, PLCD3, TJP1, RBM47, AVIL, ZNF780B, PAPLN, GCG, ARL4A, GAS2L1, YEATS4, ARID4A, PSMD1, MRPS17, ZNF253, UTS2, ARRDC3, SEPTIN4, PEAK1,
HMG20A, ZDHHC17, ANKRD54, VPS54, AKR1E2, RFC1, CUEDC2, BBLN, STAU1, SMAP2, WDR82, PHF3, OR5AP2, C2CD2L, APOH, PRPF8, PCCB, LMO4, CCDC61, SPAG4, PARP2, CYP27A1, ATP5F1D, ZSCAN9, TRPS1,
USP39, TRAF4, SULT1C4, SLC26A5, NINJ2, C21orf58, DNAH12, ACP4, PCGF5, EXOSC9, TMEM254, NPAS3, SEZ6L2, METTL8, LONP1, CATSPERD, GAL3ST4, KDM2B, DCDC2, ARSF, PTPRS, CHRNB3, MLST8, IRAK4, STIM2,
NOS1AP, TMOD1, NR1I3, SEC14L4, PPP2R2C, NT5M, ZHX1-C8orf76, SPTBN4, MOSMO, ANKRD40CL, MT1F, OR2J1, USP6NL, LYZ, FAT4, NCR3LG1, PSMD5, UTP11, TMEM267, RGPD4, N4BP1, ITGA6, IREB2, SMYD5, PLAA,
DPM3, NFE2, LRRTM1, CTNNA2, DNAJC27, ZNF776, STOX1, MLH3, LIMS2, BCKDHB, ZKSCAN8, TPRN, TIFA, NSUN3, DRC7, DNAJC15, DHFR2, H3C1, ZNF281, SLC25A40, DBF4, GLIS1, COA1, SNAPC2, XPO4,
CMC2, ZFHX3, LMO2, CSNK1A1L, CRK, CALHM6, KRT27, CCDC171, LIN7A, HSH2D, RSRP1, MORN1, DIPK2A, SPACDR, PEX14, DPP10, ZMYM1, ERCC5, PSMD12, PPIL3, NIF3L1, MIGA1, TFDP1, SEL1L, GRIP1,
COL11A1, VMA22, ZNF74, ST6GAL1, PSMA6, LOC100505502, KLHL8, CYB561, PJA2, CLDN7, RASL11A, KANK1, FAM133B, RTP4, RNF186, ERI2, NSG2, HRH4, PHF11, MZF1, ZNF839, ZFAND6, TAF1D, RHOBTB2, ZNF224

Factor: PPARA (peroxisome proliferator activated receptor alpha)
